Rett syndrome
Xenopus laevis, Alliance of Genome Resources disease annotations

A pervasive developmental disease that is characterized by normal early growth and development followed by a slowing of development, loss of purposeful use of the hands, distinctive hand movements, slowed brain and head growth, problems with walking, seizures, and intellectual disability.

Identifier: DOID:1206
Synonyms: autism, dementia, ataxia, and loss of purposeful hand use; autism, dementia, ataxia, loss of purposeful hand use syndrome; cerebroatrophic hyperammonemia; cerebroatrophic hyperammonemias; Rett's disorder; Rett's syndrome
Parent terms: is a pervasive developmental disorder; is a syndrome; is a X-Linked Intellectual Developmental Disorders
Child terms with annotated genes: congenital variant of Rett syndrome (2); developmental and epileptic encephalopathy 2 (2)
Evidence codes: IEA electronic annotation

Associated genes (6):
- adipoq.L (adiponectin, C1Q and collagen domain containing L homeolog): marker via orthology, IEA based on ADIPOQ (Hsa)
- mecp2.S (methyl-CpG binding protein 2 S homeolog): implicated via orthology, IEA based on MECP2 (Hsa)
- cdkl5.S (cyclin dependent kinase like 5 S homeolog): implicated via orthology, IEA based on CDKL5 (Hsa)
- mecp2.L (methyl-CpG binding protein 2 L homeolog): implicated via orthology, IEA based on MECP2 (Hsa)
- adipoq.S (adiponectin, C1Q and collagen domain containing S homeolog): marker via orthology, IEA based on ADIPOQ (Hsa)
- cdkl5.L (cyclin dependent kinase like 5 L homeolog): implicated via orthology, IEA based on CDKL5 (Hsa)

Further genes annotated to more specific terms (2):
- foxg1.L (forkhead box G1 L homeolog)
- foxg1.S (forkhead box G1 S homeolog)
